Organism: Danio rerio
Source: Gene Ontology annotations
Aspect: biological process
Evidence codes: IGI genetic interaction; IMP mutant phenotype

Genes annotated directly (4):
- fgf3 (fibroblast growth factor 3): acts upstream of or within, IGI with ZFIN:ZDB-MRPHLNO-050714-1, ZFIN:ZDB-MRPHLNO-050818-4 PMID:12835397
- mafba (MAF bZIP transcription factor Ba): acts upstream of or within, IMP PMID:29945667; IMP PMID:9012518
- hnf1ba (HNF1 homeobox Ba): acts upstream of or within, IMP PMID:12835397; IMP PMID:29945667
- fgf8a (fibroblast growth factor 8a): acts upstream of or within, IGI with ZFIN:ZDB-MRPHLNO-050714-1, ZFIN:ZDB-MRPHLNO-050818-4 PMID:12835397

GO term: rhombomere 6 development
The process whose specific outcome is the progression of rhombomere 6 over time, from its formation to the mature structure. Rhombomeres are transverse segments of the developing rhombencephalon. Rhombomeres are lineage restricted, express different genes from one another, and adopt different developmental fates. Rhombomeres are numbered in anterior to posterior order.
Identifier: GO:0021572
Parent terms: is a rhombomere development
Child terms with annotated genes: rhombomere 6 morphogenesis (1)
